Disease: cherubism 1
Species: Homo sapiens
Database: Alliance of Genome Resources disease annotations
Description: A cherubism that has material basis in heterozygous mutation in the SH3BP2 gene on chromosome 4p16.3.
Identifier: DOID:1856
Synonyms: CRBM; SH3BP2-RELATED DISORDER
Parent terms: is a autosomal dominant disease; is a cherubism
Evidence codes: IAGP association of genotype and phenotype; IEA electronic annotation

Associated genes (1):
- SH3BP2 (SH3 domain binding protein 2): implicated, IAGP PMID:11381256; IAGP | implicated via orthology, IEA based on Sh3bp2 (Mmu)
